# NEUROG1 (neurogenin 1)

Organism: Homo sapiens
Source: ChEA3 tissue library, cervix
Content: genes co-expressed with the factor in samples of this tissue

Co-expressed genes (300):
TRBV8-2 UCN3 FAM47B AP000859.4 DAZ4 DEFB117 DEFB128 E2F6P2 IGLVIV-64 NDUFA5P7 OR10K1 OR12D1 OR2Y1 OR7E85P RP11-12N13.2 RP11-483E23.3 SLC9B1P1 UBE2DNL RP11-583F24.3 LCE2B OR4N5 TAAR6 TRGJP1 SSTR4 RP11-81M19.1
OR2M5 RP11-474L11.3 SCGB1D1 OR1E1 AC092170.1 CYP2C59P KRTAP10-3 KB-1183D5.16 TRIM64 GNL2P1 OR5J2 OR4C5 OR13G1 CTD-2049O17.1 OR2M3 OR5H15 RP3-378P9.2 SOX14 NF1P11 CTD-2127O16.2 RP11-702C7.1 GTF2IP8 ZSWIM5P3 RP4-725G10.4 OR5L2
RP11-315O8.1 TRBV25OR9-2 RP5-905H7.7 TMEM225 RP11-511P7.4 NF1P12 CHEK2P3 OR51T1 OR2T3 CYP2A7P1 IGLV3-17 SOX1 AC079150.2 OR9Q2 URAD CFL1P8 TRIM42 NF1P6 RP11-288D15.1 OR2T35 SPATA31E3P RP11-17M15.4 OR10H2 KRT71 AL133475.1
DUTP3 OR5L1 PPP1R26P2 RP11-1396O13.13 RP11-193H5.9 RP11-404J24.1 RP11-8L8.1 RP6-166C19.16 ELOCP24 NENFP3 GSX1 MED13P1 HMGB3P12 MOS BNIP3P29 ACTR3BP3 GSTA7P RPL35AP12 TIMM9P3 RP5-1033H2.1 VN1R10P SNX19P1 RP5-947P14.2 FDX1P2 RP11-79C6.1
RP11-686D22.2 TRAV10 FXYD6P3 MTCO3P16 OC90 UGT2B25P CDCA4P3 IGKV1D-42 RP11-570J4.2 RP5-859I17.3 GSTA2 RP11-63K6.5 RP11-302F12.4 TMEM207 AMYP1 RP4-808O4.2 RP11-19J5.1 OR56A1 AP000445.2 OR5BD1P RP11-1113C11.2 TCP11X1 SEPTIN14P24 DUX4L16 LALBA
RP11-15H20.2 FGF6 USP17L22 OR13F1 KB-67B5.12 RP11-101B14.1 TSPY2 GPR33 GS1-309P15.3 RP11-753B7.2 AC007064.29 RP11-642E20.5 KIF2B REXO1L6P CTD-2533G20.1 OR7C2 OR2V2 OR4A47 CTC-431G16.3 ARMC8P1 OR1N2 RP11-552E4.5 RP11-197O8.1 ATP5PBP4 PRSS3P5
FMO7P RP11-536C10.10 OR7E43P GNG5B ASCL4 RP3-384D21.2 CTB-158E9.2 RP11-162I7.2 RBMY1HP RP4-801G22.3 RP11-89B16.2 RP1-62D2.4 RP11-174O3.4 OR4X1 FAM47C RP5-1003J2.4 SPATA31D1 RP11-528A4.3 MRE11P1 VN1R13P TRAV24 AC003973.1 HNRNPDLP3 IGHJ1P IGLV3-7
IGLV5-37 RPL36P1 TRBV16 ZNF965P KRTAP10-1 BET1P1 RP11-93I21.2 TRBJ2-3 KRTAP10-7 LLNLF-18A12.1 AC113618.2 TRAJ8 RPL21P108 MTND4LP17 SLC22A12 MAS1L MED28P6 OR2H4P RP11-1195F20.7 AC136616.3 RP11-526I8.2 TRAV22 IGKV3D-7 USP17L16P RP11-745K9.2
IGKV2-18 WASF5P AC097499.2 RP11-575M4.1 AC009969.1 AC015818.6 RP11-304C16.2 RP11-359P18.2 RP11-421H10.2 RP11-515C16.7 RP11-636N17.1 RP11-793L10.1 RP5-1052M9.1 AC103563.7 TRDV1 IGLV3-6 AC008834.2 EEF1GP6 TRAJ49 IGHD3-3 DNM1P24 ADAD1 RP11-436P7.2 IGHD3-16 RP11-505O17.1
FAM166AP7 RP11-55C6.1 AC137527.2 CTD-2526L21.3 CTD-3187F8.7 IGKV2D-10 MEMO1P5 RP11-15E1.4 RP11-174C7.1 RP11-235G24.2 RP11-812E19.10 RP11-812E19.12 TRAJ61 TRAV25 USP17L27 USP17L28 USP17L29 USP17L30 USP17L5 HMGB1P25 RP11-80F22.8 LIPC PATE3 OR9L1P TRAV5
OR5B2 TRAJ55 USP17L14P FSCB RP11-810K23.7 RP11-580J4.1 USP17L9P FAM90A23 IGHV1OR21-1 IGHV7-27 IGKV2OR2-1 AC007908.1 DUX4L1 DUX4L2 DUX4L3 DUX4L5 DUX4L6 IGKV3D-31 IGLV3-13 RP11-215C7.3 RP11-281H11.2 RP11-760D2.9 RP4-730D4.1 TRDJ4 USP17L3
CIMIP4 AC112220.2 AC135999.2 CRYGEP CTD-2020P22.1 CYP2C61P EEF1A1P37 FAM166AP5 FGFR3P1 FTH1P14 GPN3P1 HAUS1P3 HNRNPDLP1 IGLC4 KRTAP10-9 KRTAP27-1 LARP7P1 LCE3B LCE6A LRRC30 MAGEA13P MAGEB4 MED28P5 MTND6P13 NIP7P1
